Organism: Macaca mulatta
Source: Gene Ontology annotations
Aspect: molecular function
Evidence codes: IBA biological aspect of ancestor; IEA electronic annotation

Genes annotated directly (1):
- PSAT1 (phosphoserine aminotransferase 1): enables, IEA; IBA

GO term: O-phospho-L-serine:2-oxoglutarate transaminase activity
Catalysis of the reaction: O-phospho-L-serine + 2-oxoglutarate = 3-phosphonooxypyruvate + L-glutamate.
Identifier: GO:0004648
Synonyms: O-phospho-L-serine:2-oxoglutarate aminotransferase activity
Parent terms: is a transaminase activity
